Organism: Schizosaccharomyces pombe
Source: Gene Ontology annotations
Aspect: biological process
Evidence codes: IBA biological aspect of ancestor

Genes annotated directly (1):
- atg14 (protein Atg14): involved in, IBA

GO term: autophagosome membrane docking
The initial attachment of an autophagosome membrane to a target membrane, mediated by proteins protruding from the membrane of the vesicle and the target membrane. Docking requires only that the two membranes come close enough for these proteins to interact and adhere.
Identifier: GO:0016240
Synonyms: autophagic vacuole docking
Parent terms: is a organelle localization by membrane tethering; part of autophagosome maturation
